Organism: Rattus norvegicus
Source: Gene Ontology annotations
Aspect: biological process
Evidence codes: IBA biological aspect of ancestor; IEA electronic annotation; ISO sequence orthology; ISS sequence or structural similarity

Genes annotated directly (9):
- Lefty1 (left right determination factor 1): acts upstream of or within, ISO | involved in, IBA; IEA
- Krit1 (KRIT1, ankyrin repeat containing): involved in, IBA
- Wls (Wnt ligand secretion mediator): involved in, ISS; IEA; ISO
- Six2 (SIX homeobox 2): involved in, ISO
- Lhx1 (LIM homeobox 1): acts upstream of or within, ISO | involved in, ISS
- Lefty2 (Left-right determination factor 2): involved in, IBA; IEA
- Cdx4 (caudal type homeo box 4): involved in, IBA
- Cdx2 (caudal type homeo box 2): involved in, IBA
- Ddit3 (DNA-damage inducible transcript 3): involved in, ISO

Genes annotated directly: acts upstream of or within, ISO (15):
Aurka, Bmp4, Cer1, Cripto, Ctnnb1, Gpc3, Hey1, Hey2, Ldb1, Nodal, Pgap1, Rnf2, Ski, Tbx18, Wnt3

Further genes annotated to more specific terms (38):
- Epb41l5 (erythrocyte membrane protein band 4.1 like 5)
- Ets2 (ETS proto-oncogene 2, transcription factor)
- Foxa2 (forkhead box A2)
- Frs2 (fibroblast growth factor receptor substrate 2)
- Fzd5 (frizzled class receptor 5)
- Gdf3 (growth differentiation factor 3)
- Hhex (hematopoietically expressed homeobox)
- Kdm6a (lysine demethylase 6A)
- LOC100360522 (ribosomal protein P1-like)
- Lrp6 (LDL receptor related protein 6)
- Mesp1 (mesoderm posterior bHLH transcription factor 1)
- Mesp2 (mesoderm posterior bHLH transcription factor 2)
- Nckap1 (NCK-associated protein 1)
- Neurog1 (neurogenin 1)
- Nrarp (Notch-regulated ankyrin repeat protein)
- Otx2 (orthodenticle homeobox 2)
- Pcsk6 (proprotein convertase subtilisin/kexin type 6)
- Pld6 (phospholipase D family, member 6)
- Prickle1 (prickle planar cell polarity protein 1)
- Ripply1 (ripply transcriptional repressor 1)
- Ripply2 (ripply transcriptional repressor 2)
- Rplp1 (ribosomal protein lateral stalk subunit P1)
- Shh (sonic hedgehog signaling molecule)
- Smad4 (SMAD family member 4)
- Srf (serum response factor)
- Tasor (transcription activation suppressor)
- Tbx3 (T-box transcription factor 3)
- Tbx6 (T-box transcription factor 6)
- Tcf7l1 (transcription factor 7 like 1)
- Tdrd5 (tudor domain containing 5)
- Tdrd6 (tudor domain containing 6)
- Tdrd7 (tudor domain containing 7)
- Tifab (TIFA inhibitor)
- Tmed2 (transmembrane p24 trafficking protein 2)
- Wnt5a (Wnt family member 5A)
- Wnt8a (Wnt family member 8A)
- Wt1 (WT1 transcription factor)
- Zic3 (Zic family zinc finger 3)

GO term: anterior/posterior axis specification
The establishment, maintenance and elaboration of the anterior/posterior axis. The anterior-posterior axis is defined by a line that runs from the head or mouth of an organism to the tail or opposite end of the organism.
Identifier: GO:0009948
Parent terms: is a axis specification; part of anterior/posterior pattern specification
Child terms with annotated genes: oocyte anterior/posterior axis specification (4); anterior/posterior axis specification, embryo (18); polarity specification of anterior/posterior axis (2); somite rostral/caudal axis specification (14); primitive streak formation (12)
